Disease: cataract 14 multiple types
Species: Homo sapiens
Database: GenCC gene-disease validity submissions
Identifier: MONDO:0011162

Genes (1):
- GJA3 (gap junction protein alpha 3): strong (autosomal dominant, Labcorp Genetics (formerly Invitae)) PMID:9413992 PMID:10079508; definitive (autosomal dominant, G2P) PMID:10205266 PMID:10746562; strong (autosomal dominant, PanelApp Australia) PMID:10205266 PMID:15286166
